abnormal ventral interneuron 0 morphology
Mus musculus, Mouse Genome Informatics, Mammalian Phenotype annotations of single-gene genotypes

any structural anomaly of the ventral interneurons that are primarily contralateral, receive inputs from ipsilateral projecting V2a interneurons, and are characterized by expression of Evx1, Dbx1, Dbx2, Pax6 and Irx3

Identifier: MP:0021102
Synonyms: abnormal V0 morphology
Parent terms: is a abnormal ventral interneuron morphology

Genes whose perturbation gives this phenotype (5):
- Dbx1 (developing brain homeobox 1): Dbx1<tm1Tmj>/Dbx1<tm1Tmj> PMID:11239429
- Evx1 (even-skipped homeobox 1): Evx1<tm1.1Gld>/Evx1<tm1.1Gld> PMID:11239430
- Pax6 (paired box 6): Pax6<tm1Pgr>/Pax6<tm1Pgr> PMID:16525473
- Rnf220 (ring finger protein 220): Rnf220<em1Chek>/Rnf220<em1Chek> PMID:30177510
- Zc4h2 (zinc finger, C4H2 domain containing): Zc4h2<em1.1Yqd>/Zc4h2<em1.1Yqd> PMID:31336385
